microRNA set: RP11-22N12.2
Species: Homo sapiens
Database: miEAA, NPInter mature

microRNAs (3):
- hsa-miR-338-3p
- hsa-miR-363-5p
- hsa-miR-181b-3p
